Organism: Homo sapiens
Source: Harmonizome dataset GWAS Catalog SNP-Phenotype Associations
Set type: phenotype
Association: gene-phenotype associations by manual GWAS curation
Measurement: genetic association by data aggregation from genome-wide association and other genetic association studies

Genes (25):
ZPR1, G6PC2, LOC102724766, GCKR, LPL, MLXIPL, CAMK2B, APOB, EDC4, ABCA1, NR1H3, FTO, BUD13, TOMM40, PPP4R3B, GALNT2, LOC101928399, FADS2, TMEM258, FADS1, TCF7L2, HERPUD1, LOC101927633, GIT2, CRTAC1

Gene list: Metabolic syndrome
OMIM mapping confirmed by DO. [SN]. (Human Disease Ontology, DOID_14221)
Link: https://www.ebi.ac.uk/gwas/search?query=Metabolic syndrome
